Gene set: hypoplasia of the pons
Species: Homo sapiens
Database: Harmonizome dataset HPO Gene-Disease Associations
Description: Underdevelopment of the pons. (Human Phenotype Ontology, HP_0012110)
Link: http://compbio.charite.de/hpoweb/showterm?id=HP:0012110
Set type: phenotype
Association: gene-phenotype associations by mapping disease genes to disease phenotypes
Measurement: association by data aggregation

Genes (11):
- ASNS (asparagine synthetase (glutamine-hydrolyzing))
- B3GALNT2 (beta-1,3-N-acetylgalactosaminyltransferase 2)
- DOCK7 (dedicator of cytokinesis 7)
- FKRP (fukutin related protein)
- GMPPB (GDP-mannose pyrophosphorylase B)
- LARGE1 (LARGE xylosyl- and glucuronyltransferase 1)
- PMM2 (phosphomannomutase 2)
- POMGNT1 (protein O-linked mannose N-acetylglucosaminyltransferase 1 (beta 1,2-))
- TSEN54 (tRNA splicing endonuclease subunit 54)
- VRK1 (VRK serine/threonine kinase 1)
- WNT1 (Wnt family member 1)
